skin (part 3 of 3)
Sus scrofa, TISSUES (Jensen lab), experiments channel; confidence from 1 to 5

The integument of an animal (as a fur-bearing mammal or a bird) separated from the body usually with its hair or feathers.

Identifier: BTO:0001253
Parent terms: is a integument
Aspect: BrendaTissueOBO

Genes annotated directly: confidence 1, Array, continued:
MED12, MED14, MED15, MED17, MED23, MED28, MED6, MED7, MED9, MEGF6, MEGF9, MEOX2, MESD, MESP2, MET, METAP2, METTL16, METTL3, METTL9, MEX3A, MEX3C, MFAP2, MFAP3, MFAP3L, MFGE8,
MFN2, MFNG, MFSD11, MFSD6, MGA, MGAT5, MGMT, MGP, MGRN1, MGST3, MIA3, MICAL2, MICAL3, MICU1, MID1IP1, MIEF1, MIEN1, MIER3, MIF, MIF4GD, MIMS2, MINDY1, MINPP1, MIOS, MIR105-1,
MIR107, MIR1224, MIR130B, MIR133B, MIR1343, MIR149, MIR181A-1, MIR181B-2, MIR182, MIR185, MIR192, MIR195, MIR210, MIR212, MIR214, MIR23A, MIR23B, MIR30D, MIR320, MIR324, MIR326, MIR338, MIR342, MIR34A, MIR370,
MIR383, MIR503, MIR505, MIR7-2, MIR874, MIR935, MIS18BP1, MITF, MKKS, MKLN1, MKNK1, MLF2, MLLT3, MLXIP, MMD, MMP14, MMP16, MMP23, MMRN1, MMS19, MMS22L, MMUT, MNAT1, MNDA, MNX1,
MOB1B, MON2, MORC2, MORN4, MOSPD1, MOSPD2, MOSPD3, MPC2, MPDU1, MPDZ, MPHOSPH9, MPP7, MPPE1, MPPED2, MPZL2, MPZL3, MRAS, MRC1, MRC2, MROH1, MROH6, MRPL13, MRPL18, MRPL20, MRPL3,
MRPL39, MRPL46, MRPL48, MRPL49, MRPL52, MRPL53, MRPS10, MRPS15, MRPS18A, MRPS2, MRPS21, MRPS22, MRPS26, MRPS34, MRRF, MRTFA, MRTFB, MSANTD2, MSH4, MSL2, MSMO1, MSRB3, MST1R, MT1A, MTA3,
MTARC2, MTCH1, MTF1, MTFR1, MTFR1L, MTHFD1, MTHFD2L, MTHFR, MTMR1, MTMR10, MTMR2, MTMR3, MTMR7, MTMR9, MTPAP, MTR, MTSS1, MTSS2, MTUS1, MVP, MXD1, MXD4, MYADM, MYBL1, MYBL2,
MYC, MYCBP2, MYD88, MYH1, MYL9, MYLIP, MYNN, MYO10, MYO1E, MYO5A, MYO6, MYO9A, MYSM1, N4BP1, N4BP2, NAA10, NAA15, NAA25, NAA35, NAA50, NAA60, NAALADL2, NAB2, NABP1, NABP2,
NACC1, NAGK, NAMPT, NAP1L1, NAPA, NAPG, NARS1, NASP, NAV1, NAV3, NAXE, NBEAL1, NBEAL2, NBL1, NBN, NCAM1, NCAPD2, NCAPG2, NCBP1, NCBP2, NCBP3, NCEH1, NCK1, NCK2, NCKAP5L,
NCL, NCOA3, NCOA4, NCOA5, NCOR2, NCS1, NCSTN, ND6, NDEL1, NDFIP1, NDST2, NDUFA12, NDUFA3, NDUFA9, NDUFAB1, NDUFB2, NDUFB4, NDUFS2, NDUFS5, NDUFS6, NDUFS7, NDUFV2, NEBL, NECAP2, NECTIN1,
NECTIN4, NEDD1, NEDD4, NEDD4L, NEK4, NEK7, NEK9, NELFE, NEMF, NEO1, NES, NFASC, NFKB1, NFKBIA, NFKBIL1, NFS1, NFX1, NFXL1, NFYB, NFYC, NGEF, NGLY1, NHEJ1, NHERF2, NHLRC2,
NHS, NHSL1, NIBAN2, NICN1, NID2, NIFK, NIN, NIPAL3, NIPBL, NIPSNAP1, NIPSNAP3A, NIT1, NKAPD1, NKD1, NKRF, NKTR, NLK, NLRP12, NMD3, NME1, NME4, NME6, NMNAT2, NMT1, NNAT,
NOL11, NOL12, NOL3, NOM1, NONO, NOP10, NOP53, NOTCH4, NOVA1, NOVA2, NPAS2, NPC1, NPC2, NPEPL1, NPEPPS, NPFF, NPL, NPPC, NPR1, NPW, NQO1, NR1D1, NR1D2, NR1I2, NR2C1,
NR2C2, NR2F2, NR3C1, NR4A3, NRARP, NRBF2, NRBP1, NRDC, NREP, NRF1, NRM, NRROS, NRSN2, NSDHL, NSF, NSFL1C, NSUN2, NT5C, NT5C2, NT5DC1, NT5DC2, NT5E, NTAN1, NTN1, NTRK2,
NTRK3, NUAK1, NUBP1, NUCB1, NUDT17, NUDT21, NUDT4, NUDT7, NUFIP2, NUMA1, NUP153, NUP155, NUP205, NUP214, NUP50, NUP62, NUP85, NUP98, NUS1, NUTF2, NXT2, OAF, OAS2, OAT, OBSL1,
OCRL, OFD1, OGDH, OGFOD1, OGFOD2, OGFRL1, OGN, OGT, OLFM1, OLFML2A, OLFML2B, OLFML3, OPHN1, OPTN, OR13G1, OR51E2, OR6V1, ORAI3, ORC4, ORMDL1, ORMDL2, ORMDL3, OSBPL1A, OSBPL3, OSCAR,
OSMR, OSR2, OSTC, OSTF1, OSTM1, OTUD4, OXCT1, OXR1, OXSR1, P2RX5, P2RX7, P2RY1, P2RY12, P2RY4, P3H1, P3H2, P4HA1, P4HA2, P4HA3, PA2G4, PABIR2, PABPC1L, PABPC4, PABPN1L, PACSIN2,
PAEP, PAF1, PAFAH1B1, PAFAH1B2, PAFAH2, PAK1, PAK6, PALMD, PAN2, PAN3, PANK1, PANK2, PANK3, PANK4, PAPOLA, PAPPA, PAQR3, PAQR6, PAQR9, PARD3B, PARD6B, PARD6G, PARG, PARK7, PARL,
PARM1, PARN, PARP1, PARP16, PARP2, PARP3, PARP4, PARP8, PARVA, PAX2, PAXBP1, PBX1, PBXIP1, PCBD1, PCBP4, PCCA, PCCB, PCDH1, PCDH19, PCDH7, PCDH9, PCF11, PCGF1, PCGF2, PCIF1,
PCK1, PCLAF, PCM1, PCNA, PCNX1, PCNX4, PCSK1N, PCSK5, PCSK6, PCSK7, PCYT1A, PDAP1, PDCD11, PDCD4, PDCD5, PDCL3, PDE1A, PDE1C, PDE5A, PDE6D, PDE8A, PDGFC, PDGFD, PDGFRL, PDHA1,
PDIA4, PDIA6, PDK1, PDK3, PDLIM5, PDP1, PDPK1, PDPN, PDPR, PDS5B, PDSS2, PDXK, PDZD8, PDZRN3, PDZRN4, PEA15, PEAK1, PEBP1, PEBP4, PECAM1, PECR, PEDS1, PEG3, PELI2, PEMT,
PEPD, PER1, PERM1, PES1, PEX1, PEX13, PEX19, PEX5, PFAS, PFKFB2, PFKFB3, PFKL, PFN1, PFN2, PGAM5, PGAP1, PGD, PGM1, PGM2, PGM2L1, PGM5, PGP, PGRMC1, PGS1, PHACTR2,
PHACTR3, PHB1, PHB2, PHC3, PHETA2, PHEX, PHF11, PHF19, PHF2, PHGDH, PHIP, PHKA2, PHLDA1, PHLPP1, PHRF1, PHYHIPL, PI15, PI4K2A, PI4KA, PI4KB, PIAS3, PIGA, PIGB, PIGC, PIGN,
PIGO, PIGP, PIGT, PIGU, PIK3AP1, PIK3C2B, PIK3C2G, PIM1, PINX1, PIP4K2A, PIP4P1, PIP4P2, PIP5K1A, PIP5KL1, PISD, PITPNA, PITPNB, PITPNM2, PJA2, PKIA, PKN2, PKP1, PKP4, PLA2G2F, PLA2G3,
PLA2G7, PLAC9, PLAGL1, PLAU, PLAUR, PLBD2, PLCB1, PLCB4, PLCD1, PLCH2, PLD1, PLD2, PLEC, PLEKHA1, PLEKHA3, PLEKHA5, PLEKHA6, PLEKHA8, PLEKHB2, PLEKHF1, PLEKHG2, PLEKHM1, PLEKHM2, PLEKHM3, PLIN2,
PLIN4, PLK1, PLK2, PLK3, PLK4, PLOD1, PLOD3, PLPBP, PLPP2, PLPP4, PLPP5, PLTP, PLXNA4, PLXNB1, PLXNB3, PLXNC1, PNOC, PNPLA1, PNPLA2, POC1B, PODXL, POFUT4, POGK, POGZ, POLH,
POLR1D, POLR1H, POLR2A, POLR2B, POLR2C, POLR2G, POLR2M, POLR3A, POLR3C, POLR3D, POLR3K, POM121C, PON2, POP7, POPDC2, POPDC3, POT1, POU2F1, PPA1, PPARA, PPARD, PPARGC1A, PPCS, PPFIBP1, PPHLN1,
PPIG, PPIL2, PPIL3, PPIL4, PPL, PPM1B, PPM1F, PPP1R12B, PPP1R13L, PPP1R15A, PPP1R15B, PPP1R3B, PPP1R3C, PPP1R7, PPP2CB, PPP2R1B, PPP2R2A, PPP2R2C, PPP2R5A, PPP2R5C, PPP4R2, PPP4R3A, PPP6C, PPP6R1, PPP6R2,
PPWD1, PRAP1, PRCC, PRCP, PRDM1, PRDM4, PRDX4, PREB, PRELID3B, PREP, PREX1, PRKAA1, PRKAB2, PRKAG1, PRKAR1A, PRKAR2B, PRKCA, PRKCE, PRKCG, PRKCH, PRKCI, PRKD3, PRM1, PRMT2, PRMT5,
PROCR, PROM2, PRORP, PRP4K, PRPF3, PRPF39, PRPF4, PRPF40A, PRPF6, PRPS1, PRR13, PRR14L, PRR30, PRRC2A, PRRG1, PRRT1, PRRT3, PRSS36, PRTFDC1, PRUNE1, PRUNE2, PRXL2C, PSEN1, PSEN2, PSKH1,
PSMA4, PSMB3, PSMB7, PSMC1, PSMC5, PSMD1, PSMD10, PSMD11, PSMD12, PSMD3, PSMD7, PSMD8, PSME1, PSME4, PSMF1, PSPC1, PTAR1, PTBP2, PTEN, PTGES, PTGES2, PTGFRN, PTGIS, PTPN1, PTPN11,
PTPN12, PTPN14, PTPN21, PTPN3, PTPN4, PTPN9, PTPRA, PTPRC, PTPRE, PTPRG, PTPRK, PTPRZ1, PTTG1IP, PUF60, PUM1, PUM2, PUM3, PUS1, PWWP3B, PXDC1, PXMP4, PYGB, PYGO1, PYURF, QDPR,
QPCT, QPRT, QSOX1, QTMAN, R3HDM1, RAB11A, RAB11FIP1, RAB11FIP2, RAB11FIP4, RAB14, RAB15, RAB18, RAB19, RAB1A, RAB22A, RAB23, RAB25, RAB26, RAB2A, RAB30, RAB31, RAB35, RAB38, RAB3D, RAB3GAP1,
RAB3GAP2, RAB40B, RAB6A, RAB8B, RAB9A, RABAC1, RABEP1, RABGAP1L, RABGEF1, RABIF, RAC2, RACGAP1, RAD21, RADIL, RAI14, RALA, RALB, RALBP1, RALGDS, RALY, RAMP2, RAN, RANBP1, RANBP10, RANBP9,
RANGAP1, RAP1GAP2, RAPGEF1, RAPGEF2, RAPGEF4, RAPGEFL1, RARG, RARRES2, RASA2, RASAL2, RASGRP1, RASSF8, RB1, RBBP5, RBBP6, RBBP7, RBCK1, RBL1, RBL2, RBM10, RBM15, RBM22, RBM26, RBM47, RBM48,
RBM4B, RBM5, RBM6, RBM7, RBM8A, RBMS1, RBMS2, RBPJ, RBSN, RC3H1, RC3H2, RCAN1, RCC2, RCN2, RCOR1, RCOR3, RCSD1, RDH11, RDH12, RDX, RECK, RECQL5, RELCH, RELL1, RELN,
RELT, REPS1, RER1, RERE, REST, RET, RETREG1, RETREG2, RETREG3, RETSAT, REV3L, REXO2, RFC2, RFC3, RFLNA, RFX1, RFX3, RGL1, RGL2, RGMA, RGPD4, RGS16, RGS6, RHBDF1, RHEB,
RHNO1, RHOA, RHOB, RHOH, RHOJ, RHOQ, RHOU, RIC1, RIC3, RICTOR, RIF1, RIGI, RILPL1, RIN3, RING1, RINL, RIPK2, RIT1, RLIM, RMDN1, RMI2, RMND5A, RNASE1, RNASEH2B, RNASET2,
RNF103, RNF11, RNF111, RNF125, RNF13, RNF139, RNF144A, RNF144B, RNF145, RNF146, RNF149, RNF150, RNF152, RNF170, RNF181, RNF19A, RNF2, RNF217, RNF224, RNF26, RNF38, RNF40, RNF41, RNFT2, RNGTT,
RNLS, RNPS1, ROCK1, ROCK2, RPA3, RPAP2, RPE, RPF2, RPL13A, RPL21, RPL27A, RPL32, RPL35, RPL39, RPL7, RPLP1, RPP21, RPP30, RPP38, RPP40, RPS18, RPS2, RPS23, RPS25, RPS6KA3,
RPS6KB1, RPS6KC1, RPS7, RPS8, RRAGC, RRAS, RRP15, RSF1, RSL1D1, RSPRY1, RSRC2, RTCB, RTF1, RTL1, RTL6, RTN4R, RTN4RL1, RTTN, RUBCN, RUFY2, RUNX1, RUNX1T1, RUNX3, RWDD4, RXRB,
RYBP, RYR2, S100A14, S1PR3, SACK1A, SACM1L, SALL2, SAMD4B, SAMD8, SAP130, SAP18, SAP30BP, SAR1A, SARAF, SARM1, SARS1, SBDS, SBF1, SBNO1, SBNO2, SC5D, SCAF11, SCAF4, SCAF8, SCAI,
SCAMP2, SCAMP3, SCAND1, SCAPER, SCARA3, SCARA5, SCARF2, SCART1, SCEL, SCFD1, SCFD2, SCLY, SCMH1, SCML1, SCNM1, SCNN1A, SCPEP1, SCYL2, SDC1, SDC2, SDC4, SDE2, SDF2, SDF4, SDK1,
SDR9C7, SEC11A, SEC11C, SEC14L1, SEC22A, SEC22C, SEC23A, SEC23B, SEC23IP, SEC24B, SEC24C, SEC61A1, SEC61B, SEC62, SEC63, SECISBP2, SECISBP2L, SELENBP1, SELENOM, SELENON, SEM1, SEMA3A, SEMA3B, SEMA3C, SEMA3D,
SEMA4D, SEMA4G, SENP1, SENP3, SENP5, SEPTIN11, SEPTIN2, SEPTIN7, SERINC1, SERINC2, SERINC3, SERPINA1, SERPINB1, SERPINB10, SERPINB7, SERPINB8, SERPINE1, SERPINE2, SERTAD3, SERTAD4, SESN1, SESN3, SESTD1, SET, SETD2,
SETD3, SETD5, SETD7, SETX, SF3B3, SF3B4, SFMBT2, SFRP1, SFT2D1, SFXN3, SGCA, SGCD, SGCE, SGK1, SGMS1, SGPP1, SGPP2, SGSH, SH2B3, SH3BGRL, SH3BGRL2, SH3BP2, SH3BP5L, SH3D19, SH3GLB1,
SH3GLB2, SH3KBP1, SH3PXD2A, SH3PXD2B, SH3RF1, SH3YL1, SHANK1, SHC1, SHISA5, SHISA9, SHOC2, SHQ1, SHTN1, SIAE, SIDT2, SIGIRR, SIK1, SIK3, SIKE1, SIN3A, SIPA1L1, SKA2, SKIC2, SKIC8, SKP2,
SLA-11, SLA-DQB1, SLA2, SLC10A3, SLC10A7, SLC11A1, SLC12A6, SLC12A9, SLC15A1, SLC16A1, SLC16A10, SLC16A5, SLC18A2, SLC19A2, SLC1A3, SLC1A5, SLC22A17, SLC22A23, SLC25A1, SLC25A11, SLC25A12, SLC25A16, SLC25A17, SLC25A24, SLC25A27,
SLC25A28, SLC25A29, SLC25A3, SLC25A35, SLC25A36, SLC25A38, SLC25A43, SLC25A44, SLC29A3, SLC2A10, SLC2A12, SLC2A3, SLC2A4, SLC2A8, SLC30A1, SLC30A5, SLC30A6, SLC30A7, SLC30A9, SLC33A2, SLC35A5, SLC35B1, SLC35B4, SLC35E3, SLC35E4,
SLC35G1, SLC36A1, SLC37A4, SLC38A12, SLC38A5, SLC38A9, SLC39A1, SLC39A11, SLC39A14, SLC39A7, SLC39A8, SLC39A9, SLC41A1, SLC41A2, SLC41A3, SLC43A2, SLC45A3, SLC45A4, SLC46A3, SLC49A3, SLC49A4, SLC4A4, SLC50A1, SLC5A1, SLC5A8,
SLC5A9, SLC60A1, SLC61A1, SLC6A17, SLC71A1, SLC7A7, SLC7A8, SLC7A9, SLC8A1, SLC8A2, SLC8A3, SLC8B1, SLC9A1, SLC9A4, SLC9A6, SLC9A8, SLC9A9, SLCO2A1, SLIRP, SLIT2, SLIT3, SLMAP, SLTM, SMAD2, SMAD3,
SMAP1, SMAP2, SMARCA2, SMARCA4, SMARCAD1, SMARCAL1, SMARCB1, SMARCC1, SMARCC2, SMARCD1, SMARCD2, SMC3, SMC4, SMC6, SMG7, SMIM11, SMIM15, SMNDC1, SMPD3, SMPD4, SMPDL3A, SMPDL3B, SMTN, SMU1, SMYD2,
SNAP23, SNAP29, SNAPC3, SND1, SNF8, SNORC, SNRK, SNRNP200, SNRNP40, SNRPA, SNRPD2, SNRPG, SNTB1, SNTB2, SNW1, SNX1, SNX13, SNX14, SNX17, SNX18, SNX19, SNX27, SNX29, SNX3, SNX30,
SNX33, SNX5, SNX7, SNX9, SOBP, SOCS3, SOCS4, SOD3, SORBS1, SORBS2, SOS1, SOS2, SOSTDC1, SOX17, SOX21, SOX9, SP2, SPAG1, SPAG5, SPAG9, SPART, SPAST, SPATS2, SPATS2L, SPCS2,
SPECC1L, SPG11, SPG7, SPHK1, SPI1, SPINT2, SPNS2, SPO11, SPOCK3, SPON1, SPOPL, SPP1, SPPL2A, SPPL3, SPRED1, SPRED2, SPRP, SPRY1, SPRYD7, SPTAN1, SPTLC1, SPTLC2, SQOR, SRBD1, SRC,
SRCAP, SRCIN1, SRD5A1, SREK1IP1, SRGAP1, SRGN, SRP68, SRP72, SRP9, SRPK1, SRPRB, SRRT, SRSF10, SRSF11, SRSF3, SRSF4, SRSF5, SRSF6, SRSF7, SRSF9, SS18, SSB, SSBP1, SSBP4, ssc-miR-1249,
ssc-miR-139-5p, ssc-miR-199b-5p, ssc-miR-296-5p, ssc-miR-30a-5p, ssc-miR-365-3p, ssc-miR-455-3p, ssc-miR-769-3p, SSH1, SSH3, SSPN, SSR1, SSR3, SSR4, SSTR5, ST13, ST3GAL2, ST3GAL3, ST6GAL1, ST6GALNAC2, ST7, ST7L, ST8SIA1, STAG1, STAG2, STAM,
STAM2, STARD3, STAT1, STAT2, STAT5A, STAT5B, STAU1, STAU2, STEAP1, STEAP3, STEAP4, STIL, STK17A, STK17B, STK24, STK3, STK35, STK38, STMN2, STOM, STON2, STOX2, STRADB, STRIP1, STRN4,
STT3B, STUB1, STX16-NPEPL1, STX17, STX2, STX6, STX7, STXBP3, STXBP5, STXBP6, STYX, SUCLA2, SUCLG1, SUCLG2, SUCO, SUDS3, SUFU, SULF2, SUN1, SUN2, SUOX, SUPT20H, SUPT3H, SUPT4H1, SUPT5H,
SUPT7L, SUPV3L1, SUSD6, SVEP1, SVIL, SYAP1, SYBU, SYF2, SYNCRIP, SYNDIG1, SYNE2, SYNGAP1, SYNPO2, SYNPO2L, SYPL1, SYT12, SYTL1, SYTL2, SZRD1, SZT2, TAB3, TADA1, TADA2A, TADA2B, TADA3,
TAF15, TAF2, TAF4, TAF4B, TAF5L, TAF8, TAF9B, TAL1, TANC1, TANC2, TANGO2, TAOK2, TAOK3, TAP1, TARBP1, TARDBP, TASOR, TATDN2, TBC1D10A, TBC1D13, TBC1D22A, TBC1D22B, TBC1D23, TBC1D5, TBC1D8B,
TBC1D9, TBL2, TC2N, TCAF1, TCEA1, TCEANC, TCF25, TCF4, TCF7L2, TCN2, TCP1, TCTN1, TDG, TDRD3, TEAD3, TEAD4, TEK, TENM1, TENT5B, TEP1, TERF2, TESK1, TET1, TET3, TEX261,
TFAP2A, TFB1M, TFCP2L1, TFE3, TFIP11, TFPI, TFPI2, TFPT, TFRC, TG, TGFB2, TGFBR1, TGFBR3, TGFBRAP1, TGM1, TGM3, TGM5, THAP11, THBS1, THBS3, THEM5, THOC1, THOC2, THOC7, THRA,
THRB, THSD4, THSD7A, THYN1, TIA1, TIAL1, TIMCC, TIMM50, TIPARP, TIPE3, TJP2, TKT, TLCD3A, TLE4, TLK1, TLN1, TLR2, TLR8, TM2D2, TM2D3, TM4SF1, TM4SF20, TM7SF3, TM9SF2, TM9SF4,
TMA7, TMBIM1, TMBIM4, TMC7, TMCC3, TMCO1, TMED3, TMED4, TMED8, TMEFF2, TMEM106B, TMEM115, TMEM120B, TMEM127, TMEM131, TMEM131L, TMEM135, TMEM141, TMEM144, TMEM154, TMEM165, TMEM167B, TMEM175, TMEM184B, TMEM184C,
TMEM185A, TMEM191C, TMEM192, TMEM203, TMEM209, TMEM214, TMEM229B, TMEM231, TMEM245, TMEM248, TMEM255A, TMEM259, TMEM260, TMEM263, TMEM278, TMEM33, TMEM37, TMEM39A, TMEM40, TMEM41A, TMEM41B, TMEM43, TMEM45B, TMEM47, TMEM54,
TMEM63A, TMEM63B, TMEM65, TMEM68, TMEM70, TMEM79, TMEM87A, TMOD2, TMOD3, TMPRSS11F, TMPRSS4, TMTC2, TMTC3, TMUB1, TMX1, TMX3, TMX4, TNC, TNFAIP3, TNFRSF11A, TNFRSF12A, TNFRSF18, TNKS, TNKS2, TNPO2,
TNPO3, TNRC18, TNRC6A, TNRC6B, TNRC6C, TNS1, TNS3, TNS4, TNXB, TOM1L1, TOMM20, TOMM34, TOMM7, TOP1, TOP2A, TOP2B, TOR1AIP1, TOR3A, TOX4, TP23, TP53, TP53BP1, TP53INP2, TP53RK, TP63,
TPCN1, TPI1, TPM2, TPP2, TPPP, TPPP3, TPR, TPRA1, TPST1, TPX2, TRA2A, TRA2B, TRADD, TRAF1, TRAF3IP2, TRAK2, TRAM1, TRAM2, TRANK1, TRAPPC2L, TRAPPC4, TRAPPC6B, TRAPPC8, TRAPPC9, TRDMT1,
TRERF1, TREX2, TRIM23, TRIM24, TRIM27, TRIM33, TRIM44, TRIM47, TRIM62, TRIM66, TRIM7, TRIM8, TRIP11, TRIT1, TRMT10A, TRMT10B, TRMT112, TRMT2A, TRMT6, TRMT9B, TRPC1, TRPM7, TRPS1, TRRAP, TRUB1,
TSC1, TSC22D2, TSEN15, TSFM, TSHZ1, TSKU, TSLIG3A, TSN, TSNAX, TSPAN14, TSPAN3, TSPO, TSPYL1, TSPYL2, TSTD1, TTC1, TTC14, TTC22, TTC28, TTC3, TTC31, TTC33, TTC39A, TTC39B, TTC39C,
TTC7B, TTC9, TTC9C, TTK, TTL, TTLL1, TTLL10, TTLL12, TTLL3, TTLL5, TTLL7, TTPAL, TTYH3, TUB, TUBB4A, TUBG2, TUFT1, TULP4, TUSC3, TUT7, TVP23C, TWF1, TWF2, TWSG1, TXN,
TXN2, TXNDC11, TXNDC12, TXNDC15, TXNDC5, TXNL1, TXNRD1, TYMS, TYRO3, TYROBP, TYSND1, U2AF1L4, U2SURP, UAP1, UBA5, UBALD1, UBALD2, UBASH3B, UBE2A, UBE2K, UBE2N, UBE2Q1, UBE2Z, UBE3B, UBE3C,
UBE4A, UBE4B, UBFD1, UBL5, UBL7, UBLCP1, UBP1, UBQLN4, UBR1, UBR2, UBTD1, UBTD2, UBTF, UBXN1, UBXN2B, UBXN4, UBXN7, UCHL5, UCP2, UFC1, UFD1, UFL1, UGCG, UGDH, UGGT1,
UGP2, UHMK1, UHRF2, ULK1, UMPS, UNC45A, UNC45B, UNC50, UNC5B, UNK, UPF3B, UQCC2, UQCR10, UQCRC1, UROS, USF1, USF3, USO1, USP1, USP12, USP15, USP19, USP2, USP3, USP30,
USP32, USP34, USP35, USP37, USP38, USP4, USP40, USP45, USP54, USP6NL, USP8, USPL1, UST, UTP11, UTP23, UTP4, UTS2, UVRAG, UXS1, VAC14, VAMP2, VAMP3, VAMP4, VAMP7, VANGL1,
VAPA, VARS2, VASH1, VAX1, VBP1, VCAM1, VDAC2, VDAC3, VDR, VEGFA, VEGFD, VEZT, VHL, VIL1, VIPR1, VIRMA, VKORC1, VKORC1L1, VLDLR, VMA21, VMP1, VPS13A, VPS13B, VPS13D, VPS26A,
VPS35, VPS35L, VPS36, VPS37A, VPS39, VPS41, VPS4A, VPS53, VPS72, VRK1, VSIG10, VSIG4, VSIR, VSNL1, VSTM4, VTA1, VTI1A, VTN, VWA5B2, WAPL, WARS1, WASF2, WASHC4, WASL, WBP1,
WBP11, WDFY3, WDHD1, WDR13, WDR19, WDR20, WDR25, WDR26, WDR31, WDR4, WDR43, WDR47, WDR55, WDR59, WDR7, WDR70, WDR82, WDR86, WDTC1, WFDC2, WFDC5, WHR1, WIPF1, WIPI2, WLS,
WNK1, WNK2, WNT10B, WNT3, WNT4, WRN, WSB1, WSB2, WSCD1, WT1, WTAP, WWC1, WWOX, WWP1, WWP2, WWTR1, XBP1, XIAP, XK, XKR6, XPC, XPNPEP1, XPNPEP3, XPO1, XPO5,
XPO6, XPO7, XPOT, XRCC5, XRN1, XRN2, XYLT1, YAP1, YBX1, YIPF1, YIPF2, YLPM1, YPEL1, YWHAG, YWHAH, ZBP1, ZBTB10, ZBTB11, ZBTB16, ZBTB22, ZBTB38, ZBTB39, ZBTB41, ZBTB43, ZBTB44,
ZBTB47, ZBTB6, ZBTB7A, ZBTB7B, ZC3H13, ZC3H14, ZC3H15, ZC3H7A, ZC3HAV1, ZCCHC14, ZCCHC17, ZCCHC2, ZCCHC24, ZCCHC7, ZDHHC16, ZDHHC17, ZDHHC2, ZDHHC20, ZDHHC3, ZDHHC6, ZDHHC9, ZEB2, ZFAND2B, ZFAND3, ZFAND5,
ZFC3H1, ZFHX3, ZFP14, ZFP36L2, ZFP64, ZFYVE1, ZFYVE21, ZFYVE26, ZFYVE9, ZGPAT, ZHX1, ZKSCAN1, ZMAT2, ZMAT5, ZMIZ1, ZMIZ2, ZMYM2, ZMYM3, ZMYM4, ZMYM5, ZMYND11, ZMYND8, ZNF106, ZNF148, ZNF217,
ZNF280C, ZNF292, ZNF318, ZNF326, ZNF329, ZNF362, ZNF365, ZNF384, ZNF385A, ZNF398, ZNF423, ZNF436, ZNF445, ZNF507, ZNF511, ZNF516, ZNF518B, ZNF565, ZNF572, ZNF606, ZNF609, ZNF618, ZNF664, ZNF70, ZNF703,
ZNF75D, ZNF800, ZNF827, ZNF831, ZNF862, ZNRF2, ZNRF3, ZRANB1, ZRANB2, ZSCAN26, ZSCAN29, ZXDC, ZYG11B, ZYX

Genes annotated directly: confidence 2, Array (825):
A0A286ZUD7_PIG, A0A287BDP1_PIG, A0A5G2QBT0_PIG, A0A5G2QKX6_PIG, ABCB7, ABHD16A, ABHD2, ABHD5, ABI3BP, ABLIM1, ACLY, ACOX1, ACSL1, ACTG1, ACTG2, ACTN4, ACTR10, ACTR1A, ACTR2, ADD3, ADGRA2, ADIPOR2, ADNP, AEBP1, AGFG1,
AGPAT3, AGT, AHNAK, AIDA, AIMP1, AKAP13, AKR1A1, ALG10, ALG11, ALOX12B, AMOTL1, ANG, ANGPTL2, ANKRD17, ANKRD9, ANPEP, ANTXR1, ANXA11, ANXA4, ANXA5, ANXA8, AP3M1, APEX1, APLP2, AQP3,
ARCN1, ARF1, ARF6, ARFGAP3, ARHGAP35, ARHGAP5, ARHGEF12, ARHGEF9, ARID2, ARID5B, ARL6IP6, ARNT, ARPC1A, ARRDC4, ARVCF, ASCC2, ATAT1, ATF4, ATF6, ATF6B, ATF7IP, ATG4A, ATN1, ATP11B, ATP1A1,
ATP2B1, ATP5F1B, ATP5IF1, ATP5MC1, ATP5MC2, ATP6V0C, ATP6V0E1, ATP6V1A, ATXN1, ATXN2, B2M, B4GALT1, BAG6, BAZ2B, BBX, BCAS3, BCL7C, BCLAF1, BGN, BHLHE40, BIRC6, BMPR1A, BMPR2, BNIP3, BNIP3L,
BPIFC, BRAF, BRD2, BSCL2, BSG, BTBD3, BZW1, C1orf21, C1QB, C1QTNF1, C1QTNF6, CACUL1, CALD1, CALM1, CAP1, CAPN2, CAPZB, CASK, CCAR1, CCDC186, CCDC25, CCDC6, CCDC80, CCDC88C, CCL21,
CCL27, CCND2, CCNI, CCNT2, CCSER2, CD109, CD164, CD36, CD47, CD9, CDC42, CDC45, CDC73, CDH13, CDIPT, CFLAR, CHP1, CHPF2, CHRDL1, CIART, CIDEC, CLDN1, CLDN4, CLDN8, CLDND1,
CLINT1, CLIP1, CNGB1, CNIH4, CNN3, CNOT1, COL14A1, COL5A1, COL5A2, COPA, COPG1, COPZ2, COX6A1, COX7A2L, CPA4, CPEB2, CPNE3, CREB5, CREG1, CRISP3, CSDE1, CSNK2A1, CSNK2A2, CST3, CSTB,
CTDSPL, CTNNB1, CTSB, CUL3, CXCL12, CYB5B, CYBRD1, DAB2, DAD1, DAZAP2, DBNDD2, DCAF7, DCTN4, DDOST, DDR1, DDR2, DDX17, DDX6, DEGS1, DISP1, DLG1, DLG5, DMKN, DNAJA2, DPT,
DPY30, DPYSL2, DSC1, DUSP1, DYNLL1, DYNLL2, DYNLRB1, EBF1, ECE2, ECM1, EEF1B2, EGFR, EGLN1, EI24, EIF1, EIF2A, EIF3H, EIF3K, EIF3L, EIF4A1, EIF4EBP2, EIF4G1, EIF4G3, EIF4H, EIF5,
EIF5A, EIF6, ELN, ELOVL4, ELOVL5, EMP2, EMP3, ENO1, ENPP1, EPB41L4B, EPHA4, EPRS1, EPS15, ERBB4, ERCC3, ERP44, ESD, ESRP1, ETV6, EWSR1, EXOC1, EXOC2, EXOC4, EXOSC7, EXPH5,
F11R, F13A1, F1S0K0_PIG, F1STV2_PIG, FABP5, FAF1, FAM25A, FBXL20, FBXO21, FCGR2B, FCGRT, FCN2, FEM1B, FERMT2, FHL1, FKBP10, FKBP1A, FLNB, FLOT1, FNDC3B, FOXK2, FOXN3, FOXO3, FRMD6, FRRS1,
FRS2, FRY, FRYL, FTL, FUBP1, FXYD3, FYCO1, FYN, G3BP1, GAB1, GABARAP, GABBR1, GAN, GANAB, GATA3, GATAD2B, GBA1, GET4, GGN, GLG1, GLT8D1, GLUL, GNA13, GNAI1, GNAI2,
GOLGA7, GOSR1, GOT2, GPAT4, GPCPD1, GPM6B, GRN, GSC2, GSK3B, GTF2A2, H1-3, H3-3A, HACD2, HACD3, HADH, HDAC1, HECTD1, HECTD2, HIF1A, HIPK1, HLA-DRA, HMBOX1, HNRNPA1, HNRNPF, HNRNPK,
HNRNPL, HNRNPUL1, HOPX, HSD17B12, HSD17B8, HSP90AA1, HSP90AB1, HSP90B1, HSPA5, HSPA8, HSPD1, HUWE1, ICA1L, ID2, IDE, IDH2, IDS, IFI30, IFRD1, IGBP1, IGF1, IGFBP5, IGFBP7, IKZF3, IL6ST,
ILRUN, INO80D, IPO5, IQGAP1, IST1, ITM2C, ITPA, ITPR2, IVL, JMJD1C, JOSD1, JUP, KANK4, KARS1, KDELR3, KIF5B, KIFBP, KLF3, KLF4, KMO, KMT2A, KMT2E, KREMEN1, KRT72, KRTCAP2,
LAMA2-2, LAMC1, LAMTOR5, LAPTM4A, LARP1, LDHB, LENG8, LGALS3, LGALS8, LGALSL, LGMN, LIMA1, LIPM, LOC100127131, LOC100153468, LOC100154071, LOC100158121-2, LOC100512873, LOC100514909, LOC100515348, LOC100515554, LOC100516036, LOC100517166, LOC100519675, LOC100621389-5,
LOC100624650, LOC100737113, LOC100737768, LOC100739719, LOC102164863, LOC102165761, LOC106504546, LOC110257935, LOX, LPCAT3, LRRC28, LRRC58, LY6G5B, LYPD3, LYPD5, LYST, MAB21L3, MACF1, MAL2, MAPK1, MAPRE1, MAPRE2, MAX, MBNL1, MBNL2,
MBOAT2, MCM2, MDH1, MDH2, MEA1, MEAF6, MED13, MED13L, MEF2A, MEF2D, MFAP5, MGLL, MICU2, MID1, MINK1, MIR328, MIR574, MLEC, MLLT10, MMADHC, MMP2, MMP27, MORF4L1, MORF4L2, MPZL1,
MRPL17, MSL3, MSN, MTCL2, MTDH, MXI1, MYH11, MYL12A, MYO1D, MYOF, NACA, NBR1, NCCRP1, NCKAP1, NCOA1, NCOA2, NCOA6, ND4L, NDFIP2, NDRG1, NDUFB8, NDUFS4, NDUFV3, NELFCD, NF1,
NFE2L1, NFE2L2, NFIB, NFKBIZ, NIBAN1, NID1, NIPAL1, NIPAL4, NISCH, NOP58, NOTCH2, NPTN, NRAS, NRP1, NSD3, NUCKS1, NXF1, NXN, ODF2, OGA, OLA1, OMD, OSR1, OTUD5, OXA1L,
PABPC1, PABPN1, PAH, PAK2, PAPSS2, PBX2, PCBP1, PCBP2, PCMTD1, PCOLCE, PCYOX1, PDCD6IP, PDE4D, PDGFRA, PDIA3, PFKP, PGAM1, PGK1, PGRMC2, PHF20L1, PHYH, PI16, PIAS1, PICALM, PIK3C2A,
PIK3C3, PIK3R1, PKIG, PLA2G4E, PLD3, PLIN1, PLP2, PLPP1, PLPP3, PLS3, PLXDC1, PLXNA1, PNISR, PNRC1, PNRC2, POF1B, POLDIP3, POLR2F, POPDC1, PPARG, PPIA, PPIB, PPIE, PPIF, PPM1A,
PPP1CB, PPP1CC, PPP1R12A, PPP1R2, PPP2R1A, PPP3CA, PPP3CB, PPP4R3B, PPT1, PPT2, PRDM2, PRDX1, PRELP, PRIMA1, PRKAR2A, PRLR, PRNP, PRPF8, PRRC2C, PRRX1, PRRX2, PSAP, PSAT1, PSENEN, PSMB1,
PSMB4, PSMB6, PSME3, PTBP3, PTDSS1, PTMA, PTP4A1, PTPN13, PTPRS, PUS10, PXK, PYGL, QKI, QRICH1, R3HDM2, RAB10, RAB27B, RAB5A, RAB7A, RACK1, RAD23B, RAE1, RALGAPA1, RALGAPB, RAPH1,
RB1CC1, RBM39, RBMX, REEP3, RFX7, RGS5, RHBDD2, RIOK3, RND3, RNF10, RNF4, ROBO1, ROMO1, RORA, RPL10A, RPL12, RPL14, RPL24, RPL34, RPL36AL, RPL5, RPL6, RPL8, RPN1, RPRD2,
RPS24, RPS27, RPS4X, RPS5, RPS6, RPS9, RPSA, RRAGA, RRBP1, RSC1A1, RTN3, RYK, S100A11, S100A6, SACK1B, SAT1, SCARB1, SCARB2, SCD, SCD5, SDCBP, SDHA, SEC24D, SEC31A, SEL1L,
SELENOF, SELENOP, SEMA5A, SEPTIN5, SERBP1, SERP1, SERPINB2, SERPINF1, SERPINH1, SERTAD2, SETBP1, SF3A1, SF3A3, SF3B1, SGPL1, SLA-2, SLA-6, SLA-DMA, SLA-DQA, SLA-DRB1, SLAIN2, SLC25A5, SLC29A1, SLC31A1, SLC38A2,
SLC3A2, SLC40A1, SLC44A1, SLC6A8, SLCO3A1, SLK, SMAD4, SMARCA5, SMCP, SNAI2, SNU13, SOD1, SON, SORT1, SP1, SP3, SPARCL1, SPTLC3, SQLE, SREBF2, SRF, SRGAP2, SRI, SRPRA, SRPX,
SRRM2, SRSF1, SRSF2, ssc-miR-150, ssc-miR-181d-5p, ssc-miR-202-5p, STAT3, STIM1, STRN, STS-2, STT3A, STX5, SUMO2, SURF4, SUZ12, SYNE1, SYNE4, SYNGR1, SYNJ2BP, TAB2, TACC1, TACSTD2, TAF1, TAGLN, TAGLN2,
TAOK1, TAX1BP1, TBCD, TBL1XR1, TBX15, TDO2, TEAD1, TENT5A, TENT5C, TET2, TEX264, TFG, TGFBR2, THBS2, THRAP3, THY1, TIAM1, TIMP1, TIMP2, TIMP3, TJP1, TLR3, TLR4, TM9SF3, TMED10,
TMED2, TMEM254, TMEM45A, TMEM59, TMEM9B, TMSB4X, TNFRSF1B, TOMM22, TP53INP1, TPD52, TPM1, TPRG1, TRAK1, TRARG1, TRIM29, TRIOBP, TRIP12, TRPC4AP, TSC22D1, TSC22D3, TTBK1, TTC13, TUBA4A, TUBB, TUT4,
TXNIP, UBA1, UBA3, UBAP2, UBAP2L, UBB, UBE2H, UBE2J1, UBE2L3, UBN2, UBR4, UCHL3, UGT1A6, UQCRC2, USP22, USP24, USP25, USP7, USP9X, UTRN, VAPB, VCAN, VCL, VCP, VEZF1,
VGLL3, VPS28, VPS29, VPS4B, WAC, WASHC5, WBP1L, WIPF2, YBX3, YEATS2, YIPF3, YOD1, YPEL5, YWHAQ, YWHAZ, ZAR1, ZBTB17, ZBTB20, ZBTB7C, ZFP36L1, ZNF207, ZNF644, ZNF652, ZNF706, ZZEF1

Genes annotated directly: confidence 3, Array (72):
ATP6, SPARC, RPL4, PERP, ND5, ANXA2, HTRA1, LOC100522145, DCN, PKM, KRT2, COL6A1, CAV1, DDX39B, VIM, TMBIM6, COL1A2, KRT1, DSG1, COX2, ACTA2, ACTB, FABP6, KRT5, EEF1A1,
ND1, ITM2B, ND4, JAK1, RPS3, ND3, RPS12, SDHB, ssc-miR-499-5p, SSR2, ARPC2, COL6A3, GJA1, DSP, KRT10, MUC13, GAPDH, FBN1, NUDT3, FGFR2, SBSN, NFAT5, KLF5, CTSH, IGF2,
CYTB, LOC100627093, POSTN, FN1, COX1, GLTP, GNAS, YWHAB, ssc-miR-10a-5p, GPI, RPL19, COL3A1, ATP8, APP, LAMP2, SERPINB5, CFL1, TMSB10, ND2, COX3, COL6A2, LUM
